Organism: Homo sapiens
Source: Alliance of Genome Resources disease annotations
Evidence codes: IAGP association of genotype and phenotype

Associated genes (1):
- GPR143 (G protein-coupled receptor 143): implicated, IAGP

Disease: congenital nystagmus 6
A congenital nystagmus that has material basis in hemizygous of homoxygous mutation in the GPR143 gene on chromosome Xp22.2.
Identifier: DOID:0111795
Synonyms: congenital nystagmus 6, X-linked; NYS6
Parent terms: is a congenital nystagmus
